Disease: Rectal Carcinoma
Species: Homo sapiens
Database: DisGeNET, all sources
UMLS: C0007113
Class: Neoplastic Process

Score 0.3 or more (7):
- NRAS (NRAS proto-oncogene, GTPase)
- EGFR (epidermal growth factor receptor)
- TYMS (thymidylate synthetase)
- APC (APC regulator of Wnt signaling pathway)
- CDKN1B (cyclin dependent kinase inhibitor 1B)
- MCC (MCC regulator of Wnt signaling pathway)
- MUC2 (mucin 2, oligomeric mucus/gel-forming)

Score 0.1 to 0.3 (15):
BRAF, CALCR, CALR, CEACAM5, KRAS, MLH1, MSH2, MTHFR, SLC6A8, TP53, VEGFA, SMUG1, CD274, MAGEB6, IQCM

Score below 0.1, mostly text-mined (450):
HIF1A, VDR, ALB, CD44, CRP, CTNNB1, DHCR24, DPYD, MRC1, NAT2, ERBB2, GSTM1, MMP7, PIK3CA, PTEN, PTGS2, MIR21, AKT1, BCL2, TYMP, SMAD4, PPARG, XRCC1, CEACAM7, CHI3L1,
ERCC1, MSH6, SLC2A1, PROM1, UGT1A1, MIR31, MIR375, ALDH2, ALOX12, CA9, CEACAM3, CYP2E1, ERCC2, IGF1, KDR, PMS2, MAPK1, MAPK3, PSG2, SATB1, TCF7L2, RAB11B, SCO2, MIR143, MIR155,
AHSG, ALDH1A1, ALOX15, KLF5, RUNX3, CDKN1A, CDKN2A, CYP1A1, ARID3A, EGF, EPHA4, EPHB2, FH, FLT1, XRCC6, GSTP1, HMGB1, HRAS, IL6, CXCR2, IL13, IDO1, LOX, EPCAM, MET,
MGMT, MMP2, MMP9, MSH3, PDK1, ABCB1, PPARD, MAPK8, PTPRF, RAB1A, CCL20, SOX2, STAT3, TGFB1, TLR4, TNF, TP53BP1, VIM, LGR5, ADIPOQ, ABCC4, PLA2G15, STOML2, UCHL5, MSRB1,
KRT20, SYTL2, ACSS2, CHPT1, DHDDS, PPP1R2C, ACCS, AZIN2, CCBE1, IL23R, GADL1, MIR144, MIR145, MIR195, MIR29A, NAT1, ABO, ACAT1, PARP1, ALCAM, ALDOB, ALOX5AP, ANXA1, APEX1, XIAP,
BIRC5, APOE, AR, AREG, ARSA, ASAH1, ASCL2, ASNS, ATM, ALDH7A1, BAK1, CCND1, BCL2L1, BLM, BMP1, BMP2, BMP4, BMPR1A, BMPR1B, BMPR2, BRCA2, BUB1, MYRF, CASP8, CASP9,
CASP10, CASR, CDX2, CHD4, CLCA1, COL11A2, COMT, CRK, MAPK14, CYBB, CYP1A2, CYP2A6, CYP17A1, CYP19A1, DCC, ACE, TIMM8A, DPP4, DUSP1, EIF4E, EIF5, EMD, EPAS1, EPHA1, ERBB3,
ETV4, EXT1, FAP, FGF8, FGFR2, FOLH1, FOS, GDF10, GJA1, GPX2, GPX3, GSTM2, GSTT1, H2AX, HBBP1, HGF, HLA-DQB1, HMGCS2, HSD17B2, HSPA5, HTC2, IRF8, IFI27, IFNG, IFNGR1,
IFNGR2, IL1B, CXCL8, CXCR1, IL15, IL17A, IRF2, IRF3, IRF6, EIF6, JAK1, KIR2DS4, KIR2DS5, KIT, LCN2, LEP, SMAD2, SMAD3, SMAD7, MAGEA3, ADAM11, MKI67, MMP11, MRE11, MSR1,
MUC6, MUTYH, NARS1, NFKB1, NME1, NPY, YBX1, OGG1, PRDX1, SERPINE1, PCK2, PDCD1, PDE4A, PDGFRB, SERPINF1, SERPINB5, PIK3CB, PIK3CD, PIK3CG, PLA2G4A, PLG, PLK1, PMS1, POU5F1, PTPA,
PSMB8, PSMD9, PTGER2, PTGS1, PTPN4, RAB5C, RAD51, RAN, RBM4, RBP1, RENBP, ROCK1, RPS6KA1, RPS6KA2, RRM1, CCL22, CXCL12, SLC6A4, SMO, SOD2, SPARC, STAR, STAT2, STAT4, STAT6,
STK11, TAFAZZIN, TCF4, TCF21, TCN1, TRG, TDG, CRIPTO, TMBIM6, TERT, TFF3, TIMP2, TKT, TLR2, TLR3, TNFRSF1B, TRG-CCC1-1, TSC1, TSC2, TXNRD1, TYK2, UBC, UCP2, UMPS, VEGFC,
EZR, WNT3, XK, XPA, XPC, XRCC2, XRCC3, CXCR4, DEK, LAP, AIMP2, COIL, MLRL, TKTL1, STC2, NRP1, GGH, BCL10, CCRL2, DCLK1, GRAP2, SELENOF, HOMER2, SRA1, RAD50,
EIF1, APBB3, DLC1, NDRG1, RAPGEF3, YAP1, CIB1, ZNRD2, TXNRD2, AHSA1, SLCO1B1, DCTN6, IQGAP2, SEPTIN9, PPP1R13L, PPARGC1A, RUNDC3A, UBE2C, NLRP1, TBC1D9, SIRT1, FJX1, QPCT, BRMS1, RNF19A,
TENM4, CHD5, PPP1R16B, POLDIP2, GREM1, EIF2AK1, INTU, HPGDS, SGSM3, SETD2, SCG3, DUOX2, TAS2R16, FOXP3, TMED7, GMNN, ADIPOR1, ZBTB7A, PRKAG2, LARS1, SIRT7, SMOX, CCHCR1, AKIRIN2, SAGE1,
CCDC88A, RCC2, PCDHB3, DNAJC12, RAD18, SLC12A9, PNPLA2, SELENON, MIB1, CIP2A, CXCL16, NOD2, RAPH1, VKORC1, CORO7, CERS4, PEAK1, COASY, PDCD1LG2, CLPTM1L, MAGED4B, TXNDC5, SESN2, SPNS1, REG4,
ATAD1, BAGE4, STARD13, CERS5, MTDH, IL17F, TXNRD3, BPIFB6, AFAP1L1, DYNLL2, SPAAR, THSD7A, CLEC4D, MACC1, TICAM2, C2orf68, LINC01194, MIRLET7E, MIR126, MIR130A, MIR137, MIR141, MIR17, MIR192, MIR193A,
MIR20A, MIR200C, MIR221, MIR29C, MIR34A, MIR99B, MIR17HG, PIM3, MARCHF11, PMS2CL, MIR335, MIR345, MIR374A, MIR381, MIR486-1, POU5F1P3, POU5F1P4, UCA1, MIR622, KIR2DS2, TMED7-TICAM2, MIR3174, MICA, H3P23, H3P10
